Organism: Homo sapiens
Source: Enrichr library Jensen COMPARTMENTS
Set type: proteins located in a subcellular compartment
Resource: http://compartments.jensenlab.org/

Genes (62):
- NLRC4 (NLR family CARD domain containing 4)
- IL7 (interleukin 7)
- DHDH (dihydrodiol dehydrogenase)
- CD79A (CD79a molecule)
- CA1 (carbonic anhydrase 1)
- CD9 (CD9 molecule)
- CD38 (CD38 molecule)
- EMC3 (ER membrane protein complex subunit 3)
- NAT1 (N-acetyltransferase 1)
- MYC (MYC proto-oncogene, bHLH transcription factor)
- RNASE1 (ribonuclease A family member 1, pancreatic)
- CD40LG (CD40 ligand)
- CD5 (CD5 molecule)
- CD22 (CD22 molecule)
- TNFRSF25 (TNF receptor superfamily member 25)
- FUT4 (fucosyltransferase 4)
- DNTT (DNA nucleotidylexotransferase)
- LRBA (LPS responsive beige-like anchor protein)
- MME (membrane metalloendopeptidase)
- CD200 (CD200 molecule)
- HLA-DQB1 (major histocompatibility complex, class II, DQ beta 1)
- CA2 (carbonic anhydrase 2)
- CCND1 (cyclin D1)
- DDX41 (DEAD-box helicase 41)
- CDKN2B (cyclin dependent kinase inhibitor 2B)
- MFGE8 (milk fat globule EGF and factor V/VIII domain containing)
- NAT2 (N-acetyltransferase 2)
- SH3BP5 (SH3 domain binding protein 5)
- HLA-DRA (major histocompatibility complex, class II, DR alpha)
- CD19 (CD19 molecule)
- DUSP5 (dual specificity phosphatase 5)
- CD33 (CD33 molecule)
- HLA-DQB2 (major histocompatibility complex, class II, DQ beta 2)
- SATB1 (SATB homeobox 1)
- CNDP2 (carnosine dipeptidase 2)
- MYH9 (myosin heavy chain 9)
- DUSP8 (dual specificity phosphatase 8)
- TNFRSF8 (TNF receptor superfamily member 8)
- HLA-DQA1 (major histocompatibility complex, class II, DQ alpha 1)
- SLC3A2 (solute carrier family 3 member 2)
- ADCY10 (adenylate cyclase 10)
- ERBB2 (erb-b2 receptor tyrosine kinase 2)
- HLA-DQA2 (major histocompatibility complex, class II, DQ alpha 2)
- CD7 (CD7 molecule)
- PAX5 (paired box 5)
- FCGRT (Fc gamma receptor and transporter)
- ITGAX (integrin subunit alpha X)
- CXADR (CXADR cell adhesion molecule)
- CD8A (CD8 subunit alpha)
- TFEB (transcription factor EB)
- TECR (trans-2,3-enoyl-CoA reductase)
- CD79B (CD79b molecule)
- RNGTT (RNA guanylyltransferase and 5'-phosphatase)
- CUX1 (cut like homeobox 1)
- LLGL1 (LLGL scribble cell polarity complex component 1)
- CD4 (CD4 molecule)
- CXCL9 (C-X-C motif chemokine ligand 9)
- DNAJC7 (DnaJ heat shock protein family (Hsp40) member C7)
- CACNA1A (calcium voltage-gated channel subunit alpha1 A)
- GYPE (glycophorin E (MNS blood group))
- ST8SIA2 (ST8 alpha-N-acetyl-neuraminide alpha-2,8-sialyltransferase 2)
- STX2 (syntaxin 2)

Set: Heavy chain immunoglobulin complex
